GO term: mitochondrial respiratory chain complex III assembly
Species: Danio rerio
Database: Gene Ontology annotations
Description: The aggregation, arrangement and bonding together of a set of components to form the cytochrome bc(1) complex (also known as ubiquinol-cytochrome c reductase), in the mitochondrial inner membrane.
Identifier: GO:0034551
Synonyms: mitochondrial cytochrome bc(1) complex assembly
Parent terms: is a respiratory chain complex III assembly; is a mitochondrial respiratory chain complex assembly
Aspect: biological process
Evidence codes: IBA biological aspect of ancestor; IEA electronic annotation; IMP mutant phenotype; ISS sequence or structural similarity

Genes annotated directly (8):
- bcs1l (BCS1 ubiquinol-cytochrome c reductase complex chaperone): involved in, IBA; IEA
- lyrm7 (LYR motif containing 7): involved in, IEA; IBA
- stmp1 (short transmembrane mitochondrial protein 1): involved in, ISS
- ttc19 (tetratricopeptide repeat domain 19): involved in, IEA; ISS; IBA
- uqcc2 (ubiquinol-cytochrome c reductase complex assembly factor 2): involved in, ISS; IBA
- uqcc3 (ubiquinol-cytochrome c reductase complex assembly factor 3): involved in, IEA; ISS
- uqcc4 (ubiquinol-cytochrome c reductase complex assembly factor 4): involved in, IBA
- uqcc6 (ubiquinol-cytochrome c reductase complex assembly factor 6): involved in, IMP PMID:32161263; IEA; ISS; IBA
